positive regulation of establishment of T cell polarity (GO:1903905)
Mus musculus, miEAA, GO Annotations indirect mature

microRNAs (24):
- mmu-miR-105
- mmu-miR-124-3p
- mmu-miR-129-1-3p
- mmu-miR-129-2-3p
- mmu-miR-150-5p
- mmu-miR-15a-5p
- mmu-miR-19b-3p
- mmu-miR-24-3p
- mmu-miR-291a-3p
- mmu-miR-294-3p
- mmu-miR-295-3p
- mmu-miR-301b-3p
- mmu-miR-302a-3p
- mmu-miR-302b-3p
- mmu-miR-302d-3p
- mmu-miR-3064-5p
- mmu-miR-3085-3p
- mmu-miR-3110-5p
- mmu-miR-324-3p
- mmu-miR-340-5p
- mmu-miR-5125
- mmu-miR-5127
- mmu-miR-541-5p
- mmu-miR-669b-5p
